Organism: Mus musculus
Source: Alliance of Genome Resources disease annotations
Evidence codes: IEA electronic annotation

Associated genes (1):
- Dip2b (disco interacting protein 2 homolog B): implicated via orthology, IEA based on DIP2B (Hsa)

Disease: autosomal dominant intellectual developmental disorder type FRA12A
An autosomal dominant intellectual developmental disorder that has material basis in heterozygous expanded CGG repeat in the 5-prime untranslated region of the DIP2B gene on chromosome 12q13.
Identifier: DOID:0061049
Synonyms: intellectual disability, FRA12A type; mental retardation, FRA12A type
Parent terms: is a autosomal dominant intellectual developmental disorder; is a chromosomal disease
